Organism: Homo sapiens
Source: Rat Genome Database disease ontology annotations
Evidence codes: IAGP association of genotype and phenotype

Genes annotated directly (2):
- IL1RN: IAGP from ClinVar; IAGP from OMIM; IAGP from ClinVar PMID:16519819; 8 more
- NFKBIA (NFKB inhibitor alpha): IAGP from ClinVar

Disease: interleukin-1 receptor antagonist deficiency
An autoinflammatory disease characterized by joint swelling and pain, pustular rash, oral mucosal lesions, and fetal distress that has material basis in homozygous mutation in the IL1RN gene on chromosome 2q14.
Identifier: DOID:0061225
Synonyms: autoinflammatory disease due to interleukin-1 receptor antagonist deficiency; Chronic recurrent multifocal osteomyelitis 2, with periostitis and pustulosis; CRMO2; deficiency of interleukin(IL)-1 receptor antagonist; Deficiency of Interleukin-1 Receptor Antagonist; deficiency of interleukin-1 receptor antagonist (DIRA)
Parent terms: is a autosomal recessive disease; is a chronic recurrent multifocal osteomyelitis; is a Hereditary Autoinflammatory Diseases; is a periostitis
